GO term: negative regulation of protein localization to cell leading edge
Species: Gallus gallus
Database: Gene Ontology annotations
Description: Any process that stops, prevents or reduces the frequency, rate or extent of protein localization to cell leading edge.
Identifier: GO:1905872
Synonyms: down regulation of protein localisation in cell leading edge; down regulation of protein localisation to cell leading edge; down regulation of protein localization in cell leading edge; down regulation of protein localization to cell leading edge; down-regulation of protein localisation in cell leading edge; down-regulation of protein localisation to cell leading edge
Parent terms: is a negative regulation of protein localization; is a regulation of protein localization to cell leading edge
Regulates: negatively regulates protein localization to cell leading edge
Aspect: biological process
Evidence codes: ISS sequence or structural similarity

Genes annotated directly (1):
- RIPOR2 (RHO family interacting cell polarization regulator 2): involved in, ISS
